Organism: Mus musculus
Source: miEAA, miRWalk GO mature

microRNAs (3):
- mmu-miR-30e-5p
- mmu-miR-124-3p
- mmu-miR-19b-3p

microRNA set: GO0001931 uropod
